increased histone H3-K9 trimethylation at silent mating-type cassette during vegetative growth
Schizosaccharomyces pombe, PomBase single-locus phenotype annotations

A cellular process phenotype observed in the vegetative growth phase of the life cycle in which the trimethylation of lysine at position 9 of histone H3 in silent mating-type cassettes occurs to a greater extent than normal.

Identifier: FYPO:0007509
Synonyms: increased histone H3 K9 trimethylation at silent mating-type cassette during vegetative growth; increased histone H3-K9 trimethylation at mating-type region heterochromatin during vegetative growth; increased histone H3K9 trimethylation at silent mating-type cassette during vegetative growth; increased histone H3K9me3 at silent mating-type cassette during vegetative growth; increased histone lysine H3 K9 trimethylation at silent mating-type cassette during vegetative growth
Parent terms: is a increased histone H3-K9 trimethylation during vegetative growth

Genes whose perturbation gives this phenotype (3):
- lsd1 (histone demethylase SWIRM1): lsd1delta (deletion, Chromatin immunoprecipitation experiment) PMID:17434129
- raf1 (CLRC ubiquitin ligase complex WD repeat subunit Raf1/Dos1): raf1+ (wild_type, Overexpression, Chromatin immunoprecipitation experiment) PMID:41501458
- set1 (histone H3-K4 methyltransferase Set1): set1delta (deletion, Chromatin immunoprecipitation experiment) PMID:35908934
